GO term: adenylate cyclase-activating adrenergic receptor signaling pathway
Species: Homo sapiens
Database: Gene Ontology annotations
Description: An adenylate cyclase-activating G protein-coupled receptor signaling pathway initiated by a ligand binding to an adrenergic receptor on the surface of the target cell, and ending with the regulation of a downstream cellular process.
Identifier: GO:0071880
Synonyms: activation of adenylate cyclase activity by adrenergic receptor signalling pathway; adrenergic receptor, adenylate cyclase activating pathway; adrenergic receptor, adenylyl cyclase activating pathway
Parent terms: is a adenylate cyclase-activating G protein-coupled receptor signaling pathway; is a adrenergic receptor signaling pathway
Aspect: biological process
Evidence codes: IBA biological aspect of ancestor; IC inferred by curator; IDA direct assay; IEA electronic annotation; IGI genetic interaction; IMP mutant phenotype; ISS sequence or structural similarity; TAS traceable author statement

Genes annotated directly (8):
- ADCY9 (adenylate cyclase 9): involved in, IMP PMID:9628827
- ADRA2A (adrenoceptor alpha 2A): involved in, IDA PMID:15653687; ISS; IBA
- ADRB1 (adrenoceptor beta 1): involved in, IDA PMID:10212248; IDA PMID:12391161; IDA PMID:12529373; IBA
- ADRB2 (adrenoceptor beta 2): involved in, IDA PMID:15123695; IGI with ComplexPortal:CPX-1070, UniProtKB:P18762 (part of cellular response to amyloid-beta; part of AMPA selective glutamate receptor signaling pathway) PMID:20395454; IC PMID:2831218; IBA; 1 more
- ADRB3 (adrenoceptor beta 3): involved in, IDA PMID:10188996; IDA PMID:15123695; IDA PMID:8641219; ISS; 2 more
- CHGA (chromogranin A): involved in, TAS (part of positive regulation of relaxation of cardiac muscle) PMID:22459152
- GNAS (GNAS complex locus): involved in, IDA PMID:12391161
- RAPGEF2 (Rap guanine nucleotide exchange factor 2): involved in, IDA PMID:12391161

Genes annotated directly: involved in, IBA (5):
- ADRA1A (adrenoceptor alpha 1A)
- ADRA1B (adrenoceptor alpha 1B)
- ADRA1D (adrenoceptor alpha 1D)
- DRD5 (dopamine receptor D5)
- GPR101 (G protein-coupled receptor 101)

Complexes and other annotated entities (1):
- Amyloid-beta protein 42 complex: involved in, IGI with ADRB2, UniProtKB:P18762 PMID:20395454
